Set: MP_ACIDOSIS
Species: Mus musculus
Database: MSigDB 2026.2.Mm, Mammalian Phenotype Ontology
Description: a pathological state characterized by an increase in the hydrogen ion concentration in tissues and blood caused by an decrease in the concentration of alkaline compounds, or by a increase in the concentration of acidic compounds or carbon dioxide to the body fluids
Exact source: MP:0003031

Members (29):
- Atp6v0a4 (ATPase, H+ transporting, lysosomal V0 subunit A4)
- Atp6v1b1 (ATPase, H+ transporting, lysosomal V1 subunit B1)
- Car2
- Cul3 (cullin 3)
- Edn2 (endothelin 2)
- Ercc1 (excision repair cross-complementing rodent repair deficiency, complementation group 1)
- Foxi1 (forkhead box I1)
- Gpr4 (G protein-coupled receptor 4)
- Hacd2 (3-hydroxyacyl-CoA dehydratase 2)
- Hprt1 (hypoxanthine phosphoribosyltransferase 1)
- Insr (insulin receptor)
- Kcnj1 (potassium inwardly-rectifying channel, subfamily J, member 1)
- Klhl3 (kelch-like 3)
- Mmut (methylmalonyl-Coenzyme A mutase)
- mt-Nd6 (NADH dehydrogenase 6, mitochondrial)
- Nos1 (nitric oxide synthase 1, neuronal)
- Oxct1 (3-oxoacid CoA transferase 1)
- Ren1 (renin 1 structural)
- Rhcg (Rh family C glycoprotein)
- Slc12a1 (solute carrier family 12, member 1)
- Slc12a7 (solute carrier family 12, member 7)
- Slc26a7 (solute carrier family 26, member 7)
- Slc4a1 (solute carrier family 4 (anion exchanger), member 1)
- Slc4a4 (solute carrier family 4 (anion exchanger), member 4)
- Slc4a5 (solute carrier family 4, sodium bicarbonate cotransporter, member 5)
- Slc9a3 (solute carrier family 9 (sodium/hydrogen exchanger), member 3)
- Sod2 (superoxide dismutase 2, mitochondrial)
- Tmem38b (transmembrane protein 38B)
- Wnk4 (WNK lysine deficient protein kinase 4)
